Organism: Rattus norvegicus
Source: Rat Genome Database disease ontology annotations
Evidence codes: ISO sequence orthology

Genes annotated directly (1):
- Il6r (interleukin 6 receptor): ISO from OMIM; ISO from ClinVar PMID:25741868

Disease: Hyper-IgE Recurrent Infection Syndrome 5
A hyper IgE syndrome that has material basis in homozygous mutation in the IL6R gene on chromosome 1q21. (OMIM)
Identifier: DOID:9000230
Synonyms: autosomal recessive hyper-IgE recurrent infection syndrome-5; HIES5; Hyper-IgE syndrome 5, autosomal recessive, with recurrent infections; IL6R-RELATED DISORDER
Parent terms: is a hyper IgE syndrome
